GO term: positive regulation of telomerase RNA localization to Cajal body
Species: Sus scrofa
Database: Gene Ontology annotations
Description: Any process that activates or increases the frequency, rate or extent of telomerase RNA localization to Cajal body.
Identifier: GO:1904874
Synonyms: up regulation of telomerase RNA localization to Cajal body; up-regulation of telomerase RNA localization to Cajal body; upregulation of telomerase RNA localization to Cajal body
Parent terms: is a positive regulation of biological process; is a regulation of telomerase RNA localization to Cajal body
Regulates: positively regulates telomerase RNA localization to Cajal body
Aspect: biological process
Evidence codes: IEA electronic annotation

Genes annotated directly (3):
- CCT4 (chaperonin containing TCP1 subunit 4): involved in, IEA
- TCP1 (t-complex 1): involved in, IEA
- DKC1 (dyskerin pseudouridine synthase 1): involved in, IEA
